Organism: Rattus norvegicus
Source: Gene Ontology annotations
Aspect: molecular function
Evidence codes: IEA electronic annotation

Genes annotated directly (1):
- Ldhd: enables, IEA

GO term: D-lactate dehydrogenase activity
Catalysis of the reaction: (R)-lactate + A = AH(2) + pyruvate.
Identifier: GO:0047809
Synonyms: (R)-lactate dehydrogenase activity
Parent terms: is a lactate dehydrogenase activity; is a (2R)-oxo-acid reductase activity
Child terms with annotated genes: D-lactate dehydrogenase (FAD) activity (1)
